Organism: Homo sapiens
Source: ChEA3 tissue library, skin
Content: genes co-expressed with the factor in samples of this tissue

Co-expressed genes (300):
RP13-483F6.2, MTCYBP2, RP11-182J1.11, TRBV26OR9-2, ST13P4, PPP1R12BP2, TMEM89, ZNF667, CYCSP10, RP11-177A2.5, PIGFP2, VN1R82P, ZNF239, RP11-46I8.1, EEF1B2P3, SLC9A6, BGLAP, RP11-757C15.4, WDR4, CDIN1, RP11-270F18.2, NIT1, RP11-529G21.3, ZSCAN26, RP13-150K15.1,
RP11-241J12.1, RP11-224O19.5, RP11-94P14.1, AC008834.2, RP11-609L3.1, CTD-2576D5.2, RP11-407P18.1, PRSS12, DDX50P1, COX7CP1, DSN1, RPS20P22, ARL13A, SETP7, BOLA3P3, OSTF1P1, MTARC2, SDHAP1, LRRC37BP1, SPIRE2, RP11-56H16.1, RP11-102M11.1, DNM1P34, RGS17P1, CERT1,
CTBP2P1, MUSK, UBE2CP1, C9orf153, GALNS, BMPR1A, RAB9B, MCU, NPIPA5, ASH2L, RPL21P32, RPL21P44, RPSAP67, TAPT1, APOOP5, SPATA33, NAP1L4P1, ISCA2, RP11-384K6.6, AC092651.1, CLNS1A, ZNF326, TXNP6, NRSN2, ARHGAP6,
ST13P5, ZNF83, MAN1A2, PHB1P19, RPS12P31, TRAPPC13, SPAG8, RP11-462B18.1, MT1XP1, ELMO2, AC093642.5, SPMIP11, RP11-460E7.8, SIGLEC16, CLRN1, AOX2P, RPSAP6, SNX6, GTF2H5, PRRT3, ABCB9, TMEM35B, MKX, ATG4C, CEP57L1P1,
SLC18A2, RP1-182O16.1, EID3, AC010886.2, ANKRD36B, KCNMB3, NWD1, DENND2A, SIGLEC15, UBL4A, DCBLD1, HAUS1P2, CCDC74BP1, TREML3P, NOS2P3, CDYL2, NDUFB4P11, LPCAT4, AC009967.3, RP4-635E18.9, MDS2, ANKRD45, LYRM2, LRRC37A9P, MRRF,
C6orf163, SLC36A1, FBXL5, IFT122, SFXN5, MMS22L, CH17-39B16.1, C2orf81, ZNF136, MAGEB10, PYM1, VPS26C, USP47, FTLP8, SHOX2, DYDC1, HAUS2, TTLL9, TZMP1, ZBP1, FLACC1, CTD-2510F5.6, AK9, SEC63P1, TRAPPC2B,
CEP126, AGAP12P, PHB1P1, COX4I1P2, TEKT4, ATG14, SYCP1, RD3, AC244489.1, CHRNA6, ZNF605, CCDC40, RP11-331G2.6, RP11-347C18.1, AF224669.3, RABGAP1L, XXBAC-B476C20.10, SLC16A5, DOCK8-AS1, KCNRG, LAIR1, PPP5D1P, APOF, NPIPA8, BET1L,
HNRNPA1P11, DRC3, POLR2J4, CCDC81, DAND5, LCA5L, C20orf144, CTB-134H23.3, NDUFS1, DHX36, RHEX, HMGN2P46, HDDC3, RP13-383K5.4, CYP4F62P, CHIAP2, RSPH10B, RP11-51F16.8, EFCAB10, RP13-104F24.1, ADRA1D, STMND1, TMEM213, DIO2, MTCO1P25,
ANXA13, WASHC4, EXOSC10, RP11-128B16.5, OMG, ABHD3, RP11-115A14.1, MBNL2, TMEM80, FRG1DP, CTD-2568A17.1, PLA2G2C, RP11-377D9.1, RAD17P2, IYD, COL28A1, WFDC8, IPCEF1, RSPH10B2, RP11-467J12.4, LDLRAD1, DUSP18, KCNJ5-AS1, PEX2, LDHBP1,
ZNF226, AC004076.7, RHBG, STXBP3, RP11-166B2.1, GPR183, WDFY1, HCAR1, CTD-2542C24.2, DRC9, EXOSC7, RNF216, DPEP2, FAM153CP, AC007040.11, RP11-804M7.1, AGMAT, FBXO36, ASB18, SDS, AC073900.4, SPCS2P1, ETFDH, ARFIP1, ACTR3C,
SLC16A12, RP11-820K3.3, RP11-124D2.7, RP11-74M13.4, IFT38, TAF1L, ZNF773, ERCC3, HMGXB4, AC107081.1, RNF217, IL10, MTERF1, WDR97, HNRNPA1P20, IFT20, SLK, SQSTM1P1, RP11-266I3.1, NPFFR2, XKR5, RP11-365F18.3, XAGE5, RPL35AP26, CEACAM22P,
FAM227A, C1orf141, RP11-715J22.1, ODCP, PRR27, SEPSECS, C9orf40, PPIL4, ATP8B3, MTND4LP24, SHC4, CTB-50E14.5, FOXF1, KCNJ11, MTCO3P28, DNAI7, RPS6P20, RP11-483M24.2, SAMM50, ANKLE1, ADGRD2, MAP3K10, RP11-153I24.5, MYL10, MTRNR2L3

Transcription factor: ZNF528 (zinc finger protein 528)
